RCOR1 MEL cell line mm9
Mus musculus, Enrichr library ENCODE TF ChIP-seq 2015

Set type: target genes near binding peaks of a transcription factor in ChIP experiments
Resource: http://genome.ucsc.edu/ENCODE/downloads.html

Genes (1567):
Yju2, Abhd5, Rab25, Coro1b, Tspo2, Depdc1b, Il13, Pkd1l3, BC051226, Pram1, 5430416N02Rik, 4931420L22Rik, Thap6, Dnajb2, Plpp1, Ptgir, Tapbp, Zfp623, Itga2b, Ube2frt, Abca3, Picalm, Ctse, 4933440J02Rik, Abt1,
Upp1, Ubqln4, Ppm1a, Cisd3, Brd4, Dsc2, N4bp1, Usb1, Pfkm, Uqcrh, Zfp707, Plscr3, Ankrd27, Dstn, Ankrd13b, Pdk1, Or5m3b, Birc6, Nkain3, Alpl, Zfp1, Memo1, Aqp9, Mir1932, Hjurp,
Stab2, Vmo1, Acp5, Pcp4l1, Nub1, Cxxc1, E330033B04Rik, E4f1, Rpn2, Ppt2, Atp6v0e, St8sia4, Cbl, Shmt1, Ccdc38, Hcst, Phgr1, Snx30, Gpatch11, Rhag, Fbxo43, Glo1, Kat2b, Zscan29, 2210408F21Rik,
Phf13, Misfa, Nav1, Asb7, Ehf, Dpy19l4, Nrgn, Gm21057, Dohh, Cdk9, 1700034J05Rik, Omd, Mns1, Pklr, Erv3, Vopp1, Muc5ac, Smchd1, Eif4g3, Ranbp9, Arhgap12, Arhgef12, Lonp1, Hemk1, Exoc6b,
Fads3, Gtpbp2, Sanbr, Pglyrp1, Pak1ip1, Rmnd5a, Zfp944, Ripor1, Nckap1, Fkbp1a, Fam53b, Alas2, Prr13, Cbs, Smarcb1, Sun2, Fndc3a, Gps2, 2410004B18Rik, Tcp11, Ccr2, Stc2, Nfkbil1, Hagh, Pacsin1,
Gfod1, BC049762, Ogfrl1, Akap8l, Tom1l1, Kcnt2, Zfp740, Zfyve27, Cers5, Il1r2, Clcf1, Tmprss12, Vapa, Mptx2, 4930558J18Rik, Pcnx1, Mapk8ip3, Rogdi, Kyat3, Ilrun, Prdm2, Slc38a7, Nup62, Tmod1, Clec4d,
Prss29, Mapk7, Ube2a, Trub1, H2-DMb2, Crb3, Map3k1, Pdgfrb, Rubcnl, 1700025G04Rik, Golga7, Bahcc1, Ctps2, C030037D09Rik, Mir5123, D030028A08Rik, B4galt7, D17H6S53E, Sec16a, Agrp, Cdr2l, Ormdl3, Dhx57, Ccdc71, Clec10a,
Aldh1l2, Pigq, Wdr37, 1810062G17Rik, Thy1, Trim26, Rassf2, Pex13, Nkx1-2, Gm7904, Itgb7, Srrd, Iba57, Ecsit, Abat, Aktip, Cep164, Ndrg3, Wdpcp, Txndc15, Tmem185b, Zfp54, Xdh, Mmd, Trit1,
Gm1965, Yipf4, Zfyve16, Adam9, Irgm2, Ube2r2, Mir3103, Tnpo3, Acot2, Dennd10, Nme4, Gm15417, Btn2a2, Vcf2, Cog5, Prr15l, 4930429F24Rik, Nfxl1, Ebna1bp2, Aldh3a2, 1700028I16Rik, Trim80, Meis1, Itm2a, Oaf,
Raf1, Mef2a, Rnf215, Csrp2, Slfn14, 1700102H20Rik, Apoc1, Rhobtb2, Rnpc3, 4930509E16Rik, Trcg1, Sh2b3, Znhit1, Tmem217, Bnip3l, Mmp27, Zfp53, Fam234a, Xpo1, Scn2b, Rars1, Bltp3a, Snora20, Mettl6, Traf3ip2,
Plod3, Srf, Rnf43, Mettl3, Ints9, Slc30a6, Xkrx, Brd9, Gch1, Sell, Cep70, Plekha6, Ndufa1, Gbx1, Atf5, Ndfip1, Myo1g, Prrt1, Ykt6, Slc37a2, B130034C11Rik, Fam228b, Smco3, Dgkz, Tufm,
Neurl3, Gnl3l, Rab43, Gnb5, Plekhg3, Ppp1r21, Acad8, Psmc3ip, Hps4, Slc46a1, Golt1b, Jmy, Nmi, Tbc1d2b, Kif23, Tnfrsf23, Gm16675, 0610031O16Rik, Serf2, Nkiras2, Dntt, Mllt3, Hmga1b, Rcbtb1, Sec14l1,
Ocrl, Tnfrsf12a, Nrdc, Frrs1, Esam, Crlf3, Gm4278, Poglut3, Grk5, Mob3c, Plin3, Tomm70a, Zfp169, Dpf1, Mir3109, Papolg, Gadd45a, Mrgpra9, Treml1, Zscan26, Anxa6, Enkur, Psma4, Rasal1, Usp9x,
Pcyt1b, Apex2, Cyp4f41-ps, Nt5c1a, Btnl10, Rybp, Pptc7, Cd320, Khdc4, Gm6416, Zfp229, Mir22hg, LOC666331, Gm20337, Hic2, Map3k3, Mob1a, Tst, Glrx, Gba2, Sumo2, Cgn, Rps26, Spmap2, Rfx7,
Ubc, Dynlt1a, Rab11fip1, Ift20, Txndc9, Mad2l1bp, Usp14, Zfp942, Wdr24, Senp5, Susd6, Slc22a4, Serp2, Samd8, Svbp, Il7, Zfp282, Gm9895, Slc31a2, Zdhhc23, Prokr1, Spata3, Fut7, Cd226, Tet2,
Nol4l, Tbc1d24, Maged1, Spink10, Pld4, Tbc1d5, Tspyl3, Skil, Cpt1c, Or51b6, Eno1, Spin4, Sgip1, AI747448, 4930444M15Rik, Cdc37l1, Hars1, 3300005D01Rik, Pkd1l2, Ticam1, Mir1967, Hnrnpll, Tbc1d22b, Kcne3, Klhdc3,
Tcf23, Ltk, Faah, H2-K1, Zfp275, Slc38a5, Rrp9, 9330117O12Rik, Dvl2, Lamtor2, Msh5, Icam2, Celf6, Puf60, Fnip1, Rmdn3, 5730460C07Rik, Msantd1, Tmem243, Slfn9, Mirt1, Cyb5d1, Rab8b, Blvrb, Pacsin3,
Gpr174, Prrg1, Mogat2, Nadk2, Dstyk, Il1bos, Irgq, Cenpa, Fbxo38, Trpt1, BC065397, Aff3, Ppard, Mrgpre, Nsmaf, Gtpbp8, 4930552P12Rik, C4bp-ps1, Cyp21a1, Lpcat2, Lst1, Morf4l2, Psme4, Or7d12-ps1, Prkca,
Psmb11, Rhbdf1, Gm15880, Ccnd3, Rps6ka2, Stag1, Neurl1b, Ier3, Hapln3, Mfsd12, Prkd3, Abi1, 1700066M21Rik, Zscan10, Ccdc63, Pcdh19, Cnot6l, Rrp36, Acvr2a, Comtd1, Edem3, Gm10433, 4930563E18Rik, Cat, Slc17a4,
Snora64, Tm2d2, Mmgt2, Clcn3, Stoml3, Myo1f, Klhdc8b, Heca, Hdc, Actl11, 1700125G22Rik, Csf2rb2, Nhlrc4, Tmem131, Gm5901, A3galt2, Mrps23, F2r, Clns1a, Btbd2, Rbm41, Cnot1, 2510039O18Rik, Mir22, Abca2, Trmt13,
Dynll1, Gm6607, Tfe3, Ak8, Acbd3, Calm2, Bicdl2, 4930417O22Rik, 1700052I22Rik, Vcpkmt, Bmpr1a, Pf4, Slc5a10, Ntmt1, Abtb2, Arid1b, Eeig1, Ndel1, Rmp24, Crisp1, Mturn, Zfp758, Elof1, Myo5a, H1f8,
Efhb, Ehd3, Dcun1d5, Tiparp, Pus10, Il1b, Caap1, Farsa, Lgals3bp, Bcam, 1700064M15Rik, Slc43a2, 4933405E24Rik, Zfp106, Flywch1, Zbtb9, Ppp2ca, 6530411M01Rik, Ubl3, Cd74, 2810025M15Rik, Or14j1, Fabp1, Fes, Dusp5,
Adgre4, Tbc1d8, Hdac6, 5730403I07Rik, Nin, 4931414P19Rik, Xrn2, Pik3cb, Clrn3, Txnrd2, Ssh2, Scd4, Kmo, Gm4013, Pigv, Zfp850, Dmwd, Mbnl2, Cyp4f16, Lefty1, A330032B11Rik, Znrf3, Nudt22, Pbld2, Cenps,
Gemin8, Armc7, Lta, Usp12, Nrxn2, Miso1, Rnpep, Gpx2, B130006D01Rik, Slc39a9, A930019D19Rik, Arhgdib, Ezr, Cib1, Pank3, Zfp959, Acat3, Gm13547, Eaf1, Tmem126a, Plekho1, Kctd5, 1700001D01Rik, Lmo4, Wincr1,
Tmem247, Slc26a11, Gm7367, Nt5c3, Klhl38, Mir30a, Kif11, Mir221, Taf13, Gja6, L1cam, Mpzl2, A930024E05Rik, Padi2, Sh3glb1, Ptprcap, Mir7-1, Zfp839, Mtmr1, Snai2, Tmem106a, Hmbox1, Lhfpl5, Caskin2, Hadh,
Lrrc2, Plaat5, Cep350, Cep43, Trim12c, Pfkfb1, Grap2, Allc, Slc30a10, Cd59a, Zfp13, Tubgcp4, Ergic1, Ccr10, Zfp385a, Fyttd1, Fance, Mkks, Gm16576, Zbtb12, Fgf2, Tsen34, Tbk1, Adamts10, Hbb-y,
Pgap6, Eif5b, Slx4ip, Dhx16, Art4, Nop53, Cdc42se2, AY074887, Elovl5, Sgf29, Cnr2, Cpne3, Pml, Anxa7, Anxa2, Numa1, Tgm1, Phkb, Ythdf3, Il6, Appl1, Heatr5b, Cited4, Ptk2, Styxl1,
1700122O11Rik, F2, Oma1, Casp12, Tpm4, Adcy6, Reps2, Tasl, 1700030A11Rik, Smco2, B3gnt6, Usf3, Slc37a1, Rab34, Clec4e, Tmem88, Eml3, Pip5k1c, Prdm9, Ddb2, Scpep1, Ube2b, Gabbr1, Nfam1, Uhmk1,
Or10j3b, Fbxo31, Atg10, Dbx2, Mark3, Mgat1, Rbis, Smyd1, Misfadt, Mtch1, Kel, Nedd4, Cebpz, Piwil2, Prr3, Utrn, Mpc1, Scap, Ppp1r8, 1810064F22Rik, Smg5, Kdm8, Olfml3, Pex6, Ano10,
Mapk1ip1, Tns4, Ankrd48, Aif1, Mphosph8, Ermp1, Cltb, Stn1, Rbbp7, Rab11a, Sh3rf1, Pdpk1, Gm19619, Atp6v1g2, Zfp598, Cdkl5, Adamts3, Thra, Lrrc73, 4930592A05Rik, Brms1l, Ugt1a6b, Dglucy, Narf, Prss32,
Scyl2, Lclat1, Specc1, Alg13, Ripply1, Coprs, Ndst2, Clk3, Man2a1, Tk1, 4930543E12Rik, Phyh, Tmem86b, Prkci, Bmpr2, Atmin, Crebbp, Gnl1, Idua, Atp6v0c-ps2, Arhgef11, Ubash3b, Ell3, 1110038B12Rik, BC029722,
Sertad2, Ppp2r2d, Xpo7, Rabep2, Naa38, Mcpt2, Ccrl2, Inpp4a, Atxn2, Nudt19, Prdx3, Sptbn1, Tmem97, Gatad2b, Ache, Spns3, Ptgs1, Aplp2, Nox1, Ngb, Fahd1, Il9r, Trip13, Snap23, Tspan5,
Ccr3, Jak2, Cdkl4, Ublcp1, Msi2, 2210416O15Rik, Spring1, Prg3, Gpr82, Itm2b, Clk4, A930016O22Rik, Hnrnph3, Aifm1, Flt3l, 4930513N10Rik, Mdh2, Plcl2, Gfi1b, Uqcrq, Parp6, Rhog, Colec11, Snhg9, Ern1,
4732491K20Rik, Irf2, Tmcc2, Tab1, Hbq1b, Wiz, Leprotl1, Cfd, Ugp2, Cox6a1, Tulp4, Ddr1, Sptbn4, Hdac4, Rab1b, Tm9sf3, Mysm1, Tcp11l1, Nfkbie, Gm4262, Igsf8, Ripply3, Entrep1, Pgrmc1, Llgl1,
Card6, Fpr1, Mir322, Cpa3, Niban1, Zfp160, Il6st, Sh2d5, Plekhh3, Fbxo11, 4930447K03Rik, Kat6b, Gbp11, Csf2, 2810029C07Rik, Erf, Mir484, Spata45, Luc7l, Ap1s3, Ypel1, Slc22a3, Bckdk, Disp2, Shfl,
Pard6b, Ankrd52, Bambi, Limd2, Mff, Srbd1, Tfr2, Klhl22, Arid5a, Agtr1a, Fgf18, Fam72a, Kpna6, Brpf3, Mbtps2, Or6k2, A930017M01Rik, Tspan10, Diablo, Gpbar1, Abhd16a, Thyn1, Efcab9, Slc43a3, Tbl1x,
H2-T23, Smim15, Rsrp1, Rom1, Stk38, Grn, Prrc2b, Mir99b, Il4i1b, Rhpn2, Gm5547, Coro1c, Cyp4f18, Dip2b, Slc4a1, Pnma3, Carmil3, Sucnr1, Ddx11, Slc37a3, Brk1, Rab19, Rasip1, Rps15a, Trim14,
AV051173, Asic4, E2f5, Snx12, Fxyd5, Bnip2, Or2y3, Atp23, Cldn6, Itpr3, Mrnip, Ltb, Slc35b4, Radx, Ticam2, Erh, Tmem186, Mir222, Nmt2, Srsf5, Trp53cor1, Micos10, Szrd1, Rmnd5b, Cbfb,
Cep55, Ugdh, Or6p1, H2-T24, Pick1, Ptbp3, Fn3k, Morn2, A930009A15Rik, Usp27x, Lgr5, Foxn2, Mtap, Zfp821, Ppp4c, Mycbp2, Lars1, Hacd2, Abhd3, Sebox, Pten, Tgif1, Vps37b, 9930012K11Rik, Tm7sf3,
Glg1, Atp2c1, Cd53, Pygo2, Arl4d, Unc13d, Srebf1, Add1, Cd59b, Snora78, Yae1d1, Oas3, Zfp472, Ube2o, Dus4l, Gm4890, Rgcc, Metrnl, Gdf9, Cd44, Hars2, Dnajc19, 1700072O05Rik, Cd164l2, Igfbp6, Hsp90ab1,
Pls3, Sgsh, Rap2c, Chchd5, Cysltr1, BC023829, Txlng, 4833418N02Rik, Gm7616, Arf1, Plod1, Camsap1, Ccnf, Bcl2l15, Ube3b, Nkpd1, Sipa1, Hrh2, Mirlet7e, Arl14epl, Eno1b, Snx32, Phf8, Nxn, Trim16,
Lima1, Gpc4, Rsph3b, Syt11, Cimap1c, Zdhhc9, Amdhd1, Trerf1, Septin4, Snai1, Mta3, Ptpn9, Gm10640, Treml2, Tmem65, Adgrg6, Fzd5, Rnf24, Pim2, Stat5b, Samd14, Ldb1, Aldh2, Myh10, Cela3b,
Ifngr2, Wee1, Dus3l, Slc46a3, Gdpgp1, Mpnd, Mirlet7f-2, Megf9, Rnf113a1, Gmppb, Il33, Prkab1, Zfp943, Gls2, Mgst2, Parvb, Mllt6, Mlip, Gemin6, Rgp1, Ccdc117, Prkrip1, Cask, A730008H23Rik, Map3k2,
Hdac5, Camta1, Hivep1, Gchfr, Selenos, Havcr2, Rps2, Rasal2, Dhrs7, Gm4251, Akirin1, Nrm, Kdm4b, Kctd10, Tbxas1, Map4, Lgmn, Fgf21, Ccdc126, Fcgr1, Tmem50b, Ifi30, Bicral, H2-DMa, Smtnl1,
Lyrm1, Ccl9, 1600010M07Rik, Lrrc1, Lemd2, Tnfaip1, Rnft2, Kctd20, Trim25, Vill, Kdm5d, Cenph, Laptm5, Ankrd40, S100a4, Sptan1, Pmm2, Lrrc41, Rdh12, Map4k3, 9130008F23Rik, Prpsap1, Prkce, Cul7, Mmp14,
Serpinb9b, Pspc1, Rpp25, Sapcd1, Capn2, Pik3r1, Cd3d, 5033406O09Rik, Idnk, Maged2, 2610206C17Rik, Cd2ap, Airn, Parl, Asap1, Zswim6, Rassf1, Clec4a2, Pxk, Coq5, Daxx, Igll1, Sting1, A330069E16Rik, Ly9,
Samd10, Inhca, Rpl7l1, Septin8, Mdh1, Zfp36, Mcts1, Simc1, Capza2, Igf2r, Galns, Taf8, Lgals9, S1pr1, Knstrn, Dek, Ccdc9b, Nos3, Ehmt2, Ccdc30, Aqp8, Ndst1, C1s2, Kat7, 1110059E24Rik,
Atrx, Rad54l, Clca1, Zfp316, Plxdc1, Gm14379, Spire2, Tpgs1, Zfp935, Mir3104, Sec14l2, Rala, BC018242, Itga5, Gramd1c, Snupn, Tfb1m, Acer2, Dcun1d3, Kdm2b, Synj2bp, Cct8, C3ar1, Ptger4, Gsdma3, Abcg1,
Gm3219, P2rx7, Zbtb5, Itprid2, Pla2g1b, Parp3, Ntn3, Gm614, Ppp1r18, Comt, Tmem95, Mapk9, 9230112J17Rik, Rps6ka4, Atl2, Gal3st2b, Six2, Nob1, Milr1, Pwwp2b, Ypel2, Unc119, Maml1, Inmt, Slc25a23,
Prkcsh, Pex14, 4833412C05Rik, Ccdc87, Snord52, Nme2, Vim, Ppargc1b, Anxa5, Tnf, Pank2, Cuedc1, Rbm27, Mir700, Ppp2r5a, Slc18a2, 2310010J17Rik, Zranb1, Nherf1, Snx9, Hmces, Bcl2l13, Pdcd2, Pde6a, Rel,
Prpsap2, Gm19434, Mir503hg, Gm19522, Mir804, Mmp17, Lrrc75a, Speer4f1, Ankrd61, Spg21, Map3k14, Ints6l, Oprd1, Dhx8, Snx21, C2cd5, Nf1, Eef1akmt1, Zfp541, Tbl3, Vegfa, Flot1, Appl2, Ctdsp2, Mst1r,
Mir1933, Spink4, Zfp945, 1700048O20Rik, Slc22a20, Gm5420, Slc29a1, Itfg1, Zfp706, B2m, Atp11b, Zfp40, Flcn, 2900076A07Rik, Rps6ka1, 2210409E12Rik, 9330162B11Rik, Commd7, Wbp2, Rap1a, Cited2, Wdr93, Pgam2, Ddx56, Mob1b,
Ube2h, Grhl1, Nr5a2, Dnajc16, Sag, Myl12b, Slc17a5, Ppp1r3f, St3gal2, Rps6ka3, Stab1, Cfap20, Pole2, Arhgap25, Hacd4, Abcc4, Itgb3, Stx1a, Slc25a43, Cyp4b1-ps2, Mmaa, Hsd17b8, Borcs7, Gm15708, Pi16,
Vapb, Rhoa, Nckipsd, Clec12a, Pcbp4, Psmb8, Mir5135, Phldb1, Flicr, Afmid, Slmap, Dbn1, Zfp712, Spag1, Mir98, Mea1, Morrbid, Ca12, Ttc7, Manbal, Mrpl1, Urb2, Gdpd5, Hfe, Aox1,
B3gnt3, Il6ra, Rhot2, Ypel5, Prdx1, I730030J21Rik, Cfap57, Ypel3, Recql, A930018P22Rik, Siglech, Gm2a, Ndc80, Tnfrsf17, Jpt2, Trrap, Panx3, Trappc2l, Mboat7, Naga, Mettl17, Marf1, Enpp4, Mir5128, Ift57,
Slc16a3, Klra1, Atp6v0a1, Tmt1a, Pfn4, Cdc50a, Ndufaf7, Snrnp35, Zcchc24, Usp31, Arhgap15, Fancd2os, Nherf4, Ly6g6f, Ect2, Myl12a, Odad3, Or1o3, Arap3, Hmga1, Epb41, Wmp, Nprl3, Dkkl1, Zc3h13,
Spaca3, Snhg6, Id3, Ckap4, Cldn2, Ctdsp1, Tsen54, Rab26, Pes1, Tmem144, Ptp4a2, Hdgfl2, Tnfrsf22, Rchy1, Atp6v0c, Ppp1r36, Rbp2, Ppp1r13b, Mybph, Syp, Ptprs, E2f2, Kif5a, Thap11, Tec,
Or7h8, Erich1, Tbcc, Fem1al, Angptl4, Pigz, 4931440P22Rik, Lix1, Cntnap1, Fam117b, Tcp11l2, 6430571L13Rik, Mrfap1, Cmtm8, Naaa, Rgs18, Mex3d, Osbpl2, Vcl, Mir223hg, Gata1, Eps15l1, Zfp319, Sft2d2, Cndp2,
Il4, Pkm, Gpat3, Wnk4, Gm16062, Mboat2, Rab31, Bik, Cdc42ep3, Eml4, Fth1, Gm14164, Arhgef33, Dok2, Washc1, Cand2, Micall2, Ugt1a7c, Pik3r6, Tbc1d15, Ctss, E230016M11Rik, Lama5, Man2b1, Pgrmc2,
1700001K23Rik, Ppy, Dgkq, Mrpl38, Trpd52l3, H2-M3, 1700007J10Rik, Clic1, Kctd11, Lins1, Aldh3b1, Tmem132a, Hycc1, Ttll13, Ppp2r3a, Zbtb7b, Ccs, Smad4, B230217C12Rik, Ss18l2, Gltpd2, Dcaf5, Tbcel, Degs1, Prelid2,
Nop58, Tmod3, Cyb5r3, Dusp1, Top3a, Klhl15, Ubr3, Spaca9, Pex11a, Mical1, 4930474N09Rik, Yes1, Zfp599, Emc9, Cox6c, Dctpp1, Abhd17b, Gm16894, Ap2a1, Rabep1, Pnpo, Rfx2, Nlrp3, Nde1, Akna,
Arhgap30, Rasl11b, 1700009J07Rik, Septin6, Srgap2, Rnf186, Tigar, Lct, Wipf1, Gpcpd1, Acyp2, Cbx2, Ceacam18, Cdc6, Ccndbp1, B4galnt2, C1ra, 9830132P13Rik, Cmtm6, Trim39, Uckl1os, Cnih1, B3GNT1, Tcta, Nxpe5,
Myo6, Mir2861, Ndufb10, Cd3g, 4933416M07Rik, T, Map3k4, Stat3, Lpin2, Castor1, Qser1, Cdc42ep2, Ninl, Tead3
